# PAX5 human tf ARCHS4 coexpression

Organism: Homo sapiens
Source: Enrichr library ARCHS4 TFs Coexp
Set type: genes whose expression correlates most with the named gene across public RNA-seq samples
Resource: http://amp.pharm.mssm.edu/archs4

Genes (299):
PTPN6, MAP3K14, SEMA7A, NIBAN3, MEF2B, ORAI2, SP140, PRKD2, QSOX2, NCF1C, RABEP2, MTA2, CCDC88C, CD79A, STAP1, CYBC1, TYK2, P2RY10, PHC3, DENND1C, P2RX5, RP11-564A8.8, KLLN, IKZF1, HCLS1,
TLR7, NFATC1, KIAA0040, PACS1, PIK3R6, MKNK2, RAB12, PNOC, SEPTIN6, HLA-DRA, RP11-694O4.1, TNFRSF13C, RCSD1, MLLT3, FGD2, PIK3AP1, CPNE5, CD72, SP100, LIMD2, RALGPS2, SF1, AICDA, RP11-334E6.2, TBC1D27P,
UBTF, IL4R, EDEM1, CLEC2D, RP11-628J14.1, FAM53B, ZBTB32, PCDHA5, BANK1, CIITA, PARVG, INPP5D, FCRLA, HLA-DMB, SIPA1L3, H4C15, BAZ2A, RP11-292B8.2, SCIMP, IRAG2, TRAF1, ETS1, RP11-358L22.2, VPREB3, HS3ST1,
PLEKHA3, NABP1, CYB561A3, IFNLR1, AKAP17A, IKZF3, SNX25, ZNF318, TCF3, TTC24, ARHGAP45, ZMIZ2, IRF5, CD79B, ZC3H18, ZNF395, CXCR5, BCL2, TEP1, RIPOR2, CCDC69, ATP2A3, HVCN1, IRF1, TRAF3,
BMF, RHOH, DTX1, SIDT1, MYO9B, MACC1, TREML2, WIPF1, IGHD, TNFRSF8, NOVA2, NUP210, TFEB, TUBGCP6, RBM38, TNFRSF13B, P2RY8, IGHV3-48, LILRB1, MYO1G, SLC25A48, SEL1L3, FNBP1, ALOX5, DOK3,
PSD4, RUNX3, ARHGAP17, CARD11, PLEKHA2, FCRL5, LYN, MARCKSL1P2, CCDC88B, FCER2, ARHGEF1, BLNK, FOXP1, CTD-2207O23.3, ARIH1, TTPAL, MAP4K1, CD70, NOP53, SASH3, BTLA, IL16, HLA-DOB, PIK3CD, TMC6,
BTN3A2, LAPTM5, MOB3A, DENND4B, DOCK2, MBD2, SP110, HLA-DQA1, ST3GAL2, SPIB, SIPA1, FCMR, ANKRD33B, TTC7A, RAPGEF1, PRKCB, SYK, CLECL1, CD48, HLA-DPA1, ONECUT3, TRAF5, GGA2, MICAL1, ZNF414,
IGHJ3P, HLA-DMA, GPR55, KCNJ2, PPP1R16B, ARID3A, KCNN4, TNFRSF14, XXBAC-BPG246D15.9, IL21R, FCRL1, CXCR4, SYNE3, SH2B2, BTK, SMAP2, HIC1, MSL3, GCSAM, MAP4K2, CLASRP, DUSP2, HLA-DRB1, CYTH1, SLC9A7,
POU2AF1, HLA-DQB1, GRAPL, KLHL6, MEMO1, BMPR1B, IRF8, PITPNM2, POU2F2, CLEC17A, TMC8, AFF3, PTK2B, ATF5, SWAP70, PARP15, ITSN2, KLHL14, TNFSF13B, RASGRP2, FCRL3, ENTPD1, TRAPPC10, RUBCNL, SYVN1,
CD180, BPNT1, MCOLN2, TSPAN33, TBC1D10C, KDM2B, FAM107A, HLA-DOA, TIFA, HLA-DRB3, NCKAP1L, FCGR2B, IRF4, JADE2, TMEM131L, ANGPTL6, GPR15, FCHSD2, LCP1, BTG1, BIRC3, SYNGR2, PRDM2, CYFIP2, IGHM,
BACH2, ABCA7, TLR10, GRB2, WDFY4, RASGRP3, LY75, CD53, APBB1IP, ADPRH, ARHGAP30, GRAP, CD22, CD74, DUSP22, GRK2, PLD5, FCRL2, CR2, PLEKHF2, RFTN1, CNR2, DGKD, HTATSF1P1, CD19,
IKZF2, RP11-1094M14.7, SEPTIN9, CD37, KLF13, DBNL, MS4A1, CSK, ARHGEF18, CD40, PRDM15, STAT6, NAPSB, TRIM38, ZHX2, RP11-330H6.5, ICOSLG, PPP1R9B, CD80, EBI3, CH507-9B2.1, TCL1A, CARMIL2, CTB-133G6.1
